Organism: Gallus gallus
Source: Gene Ontology annotations
Aspect: biological process
Evidence codes: IBA biological aspect of ancestor; IEA electronic annotation

Genes annotated directly (2):
- RAC1 (ras-related C3 botulinum toxin substrate 1 (rho family, small GTP binding protein Rac1)): involved in, IEA
- TAFA4 (TAFA chemokine like family member 4): involved in, IEA

Genes annotated directly: involved in, IBA; IEA (6):
NOX5 NCF1C NCF2 NOX1 NCF4 CYBA

Genes annotated directly: involved in, IBA (6):
SH3PXD2A, SH3PXD2B, NOXO1, DUOX1, NOX3, NOXA1

GO term: superoxide anion generation
The enzymatic generation of superoxide, the superoxide anion O2- (superoxide free radical), or any compound containing this species, by a cell in response to environmental stress, thereby mediating the activation of various stress-inducible signaling pathways.
Identifier: GO:0042554
Synonyms: superoxide release
Parent terms: is a superoxide metabolic process
